# split hand-foot malformation

Organism: Homo sapiens
Source: Alliance of Genome Resources disease annotations
Evidence codes: IEA electronic annotation

A bone development disease characterized by malformation of the central rays of the autopod and presenting with syndactyly, median clefts of the hands and feet, and aplasia and/or hypoplasia of the phalanges, metacarpals, and metatarsals. Some patients also have mental retardation, ectodermal and craniofacial findings, and orofacial clefting.

Associated genes (1):
- MAP3K20 (mitogen-activated protein kinase kinase kinase 20): implicated via orthology, IEA based on Map3k20 (Mmu)

Further genes annotated to more specific terms (4):
DLX5 DLX6 TP63 WNT10B

Identifier: DOID:0090020
Synonyms: lobster-claw deformity; split hand/foot malformation; split-hand deformity; split hand foot deformity
Parent terms: is a bone development disease; is a Congenital Limb Deformities
Child terms with annotated genes: split hand-foot malformation 1 (2); split hand-foot malformation 4 (1); split hand-foot malformation 1 with sensorineural hearing loss (1); split hand-foot malformation 6 (1)
